SB 202190
Homo sapiens, Probes & Drugs

Targets (76):
- EGFR (epidermal growth factor receptor): biochemical pActivity 5.74
- CIT (citron rho-interacting serine/threonine kinase): biochemical pActivity 6.29
- IGF1R (insulin like growth factor 1 receptor): biochemical pActivity 5.9
- FRK (fyn related Src family tyrosine kinase): biochemical pActivity 5.36
- MAP2K2 (mitogen-activated protein kinase kinase 2): biochemical pActivity 5.02
- CYP2C19 (cytochrome P450 family 2 subfamily C member 19): biochemical pActivity 5.0
- TYR (tyrosinase): cellular pActivity 7.52
- PRKACB (protein kinase cAMP-activated catalytic subunit beta): biochemical pActivity 6.28
- CYP3A4 (cytochrome P450 family 3 subfamily A member 4): biochemical pActivity 6.15
- MAPK1 (mitogen-activated protein kinase 1): biochemical pActivity 4.75
- CSNK1A1 (casein kinase 1 alpha 1): biochemical pActivity 6.0
- THPO (thrombopoietin): biochemical pActivity 4.5
- MAPK9 (mitogen-activated protein kinase 9): biochemical pActivity 6.68
- TTBK2 (tau tubulin kinase 2): biochemical pActivity 5.03
- MAPK14 (mitogen-activated protein kinase 14): inhibitor; biochemical pActivity 7.52
- EPHA6 (EPH receptor A6): biochemical pActivity 5.66
- MAPK11 (mitogen-activated protein kinase 11): biochemical pActivity 7.0
- NTRK2 (neurotrophic receptor tyrosine kinase 2): biochemical pActivity 6.1
- KDM4E (lysine demethylase 4E): biochemical pActivity 4.68
- TTBK1 (tau tubulin kinase 1): biochemical pActivity 4.33
- PRKD3 (protein kinase D3): biochemical pActivity 5.6
- LMNA (lamin A/C): biochemical pActivity 5.62
- CDC42BPG (CDC42 binding protein kinase gamma): biochemical pActivity 6.19
- PRKACA (protein kinase cAMP-activated catalytic subunit alpha): biochemical pActivity 5.88
- ROS1 (ROS proto-oncogene 1, receptor tyrosine kinase): biochemical pActivity 5.6
- BRAF (B-Raf proto-oncogene, serine/threonine kinase): biochemical pActivity 5.76
- BRD4 (bromodomain containing 4): biochemical pActivity 5.47; cellular pActivity 5.54
- MAPT (microtubule associated protein tau): biochemical pActivity 4.8
- DDR2 (discoidin domain receptor tyrosine kinase 2): biochemical pActivity 5.8
- STK36 (serine/threonine kinase 36): biochemical pActivity 5.76
- ALOX15 (arachidonate 15-lipoxygenase): biochemical pActivity 4.8
- CYP2D6 (cytochrome P450 family 2 subfamily D member 6 (gene/pseudogene)): biochemical pActivity 5.3
- MAPK12 (mitogen-activated protein kinase 12): biochemical pActivity 5.26
- PMP22 (peripheral myelin protein 22): biochemical pActivity 4.57
- GCGR (glucagon receptor): cellular pActivity 7.1
- ALDH1A1 (aldehyde dehydrogenase 1 family member A1): biochemical pActivity 4.45
- TNIK (TRAF2 and NCK interacting kinase): biochemical pActivity 5.4
- GSK3B (glycogen synthase kinase 3 beta): biochemical pActivity 5.57
- MAPK8 (mitogen-activated protein kinase 8): biochemical pActivity 5.62
- NLK (nemo like kinase): biochemical pActivity 7.55
- CYP1A2 (cytochrome P450 family 1 subfamily A member 2): biochemical pActivity 4.8
- GAK (cyclin G associated kinase): biochemical pActivity 6.74
- RIPK2 (receptor interacting serine/threonine kinase 2): biochemical pActivity 6.64
- ACVR1B (activin A receptor type 1B): biochemical pActivity 6.02
- RAF1 (Raf-1 proto-oncogene, serine/threonine kinase): biochemical pActivity 5.72
- BLM (BLM RecQ like helicase): biochemical pActivity 4.3
- LEF: biochemical pActivity 6.1
- DDR1 (discoidin domain receptor tyrosine kinase 1): biochemical pActivity 5.96
- NFO: biochemical pActivity 4.6
- HPGD (15-hydroxyprostaglandin dehydrogenase): biochemical pActivity 4.7
- AMPC: biochemical pActivity 5.15
- BRDT (bromodomain testis associated): biochemical pActivity 4.7; cellular pActivity 5.53
- MAPK10 (mitogen-activated protein kinase 10): biochemical pActivity 7.29
- MAP4K4 (mitogen-activated protein kinase kinase kinase kinase 4): biochemical pActivity 6.0
- CSNK1E (casein kinase 1 epsilon): biochemical pActivity 6.77
- PTK6 (protein tyrosine kinase 6): biochemical pActivity 5.34
- SLK (STE20 like kinase): biochemical pActivity 5.5
- RPS6KA1 (ribosomal protein S6 kinase A1): biochemical pActivity 6.77
- TTK (TTK protein kinase): biochemical pActivity 5.35
- TSHR (thyroid stimulating hormone receptor): biochemical pActivity 5.0
- STK32B (serine/threonine kinase 32B): biochemical pActivity 5.31
- HSD17B10 (hydroxysteroid 17-beta dehydrogenase 10): biochemical pActivity 4.5
- ACVR2B (activin A receptor type 2B): biochemical pActivity 5.32
- CSNK1A1L (casein kinase 1 alpha 1 like): biochemical pActivity 5.72
- MAPK13 (mitogen-activated protein kinase 13): biochemical pActivity 7.1
- NTRK3 (neurotrophic receptor tyrosine kinase 3): biochemical pActivity 5.6
- CYP2C9 (cytochrome P450 family 2 subfamily C member 9): biochemical pActivity 4.8
- RPS6KA6 (ribosomal protein S6 kinase A6): biochemical pActivity 6.57
- GMNN (geminin DNA replication inhibitor): biochemical pActivity 4.65
- CDC42BPB (CDC42 binding protein kinase beta): biochemical pActivity 5.38
- LATS2 (large tumor suppressor kinase 2): biochemical pActivity 5.77
- CLK4 (CDC like kinase 4): biochemical pActivity 5.6
- CSNK1D (casein kinase 1 delta): biochemical pActivity 7.23
- NFKB1 (nuclear factor kappa B subunit 1): biochemical pActivity 4.95
- ALOX5 (arachidonate 5-lipoxygenase): biochemical pActivity 7.3
- COQ8B (coenzyme Q8B): biochemical pActivity 5.31
